normal sodium import
Schizosaccharomyces pombe, PomBase single-locus phenotype annotations

A cellular process phenotype observed in the vegetative growth phase of the life cycle in which sodium ion import into the cell is normal (i.e. indistinguishable from wild type).

Identifier: FYPO:0002805
Synonyms: normal sodium import across plasma membrane; normal sodium import during vegetative growth; normal sodium import into cell; normal sodium ion import into cell; normal sodium uptake
Parent terms: is a normal transport

Genes whose perturbation gives this phenotype (1):
- bsu1 (vitatmin B6 import carrier Bsu1): bsu1delta (deletion, Substance quantification) PMID:8246883
